Organism: Rattus norvegicus
Source: Rat Genome Database disease ontology annotations
Evidence codes: ISO sequence orthology

Genes annotated directly (1):
- Rbbp8 (RB binding protein 8, endonuclease): ISO from CTD; ISO from OMIM; ISO from ClinVar PMID:17576681

Disease: Microcephaly with Mental Retardation and Digital Anomalies
Identifier: DOID:9008107
Synonyms: Jawad syndrome; JWDS; Kelly syndrome
Parent terms: is a intellectual disability; is a microcephaly; is a Congenital Hand Deformities
